Transcription factor: ZNF418 (zinc finger protein 418)
Species: Homo sapiens
Database: ChEA3 tissue library, adipose
Content: genes co-expressed with the factor in samples of this tissue

Co-expressed genes (300):
TARBP1, ZNF84, ZNF224, RP11-632K20.7, ZNF75D, ZNF441, FOXJ3, ATG14, ZC3H11A, ZKSCAN8, MFSD8, ZNF160, THUMPD1, ZNF776, SEPSECS, DDX17, FBXO3, ZNF449, ZNF33A, SENP6, ABCA11P, ZMYM6, ZNF235, ARHGAP29, RP11-536L3.4,
CEP120, ZNF540, RRN3P1, ZNF354C, UACA, ZDHHC17, OGA, KLHL3, ZMAT1, PEX1, PIKFYVE, RP11-835E18.4, DPP8, RIMKLB, SNX18P12, ZNF841, SNRNP48, ZNF514, PCMTD2, ERCC5, ZNF491, USP13, DMTF1, ANGEL2, RNF170,
ZNF24, SF3B1, MBTD1, FHIP2A, ZNF736, CCNT2, ITGA1, ZNF700, METTL14, OSTCP1, CNTNAP3B, ZSCAN9, TUBE1, OXR1, CTD-2245F17.3, BTAF1, SETD7, KRIT1, NR2C1, DGKE, ZNF621, MTNAP1, APPBP2, DPY19L2P1, CD46,
MSS51, ZNF182, PTGR3, RNPC3, EOGT, PCYOX1, ABCA5, SLC25A27, ZNF304, CCDC191, ZDHHC21, PCMTD1, PUS10, PHKB, ZNF136, NEK3, TTC14, ZBTB33, ANKRD29, HCFC2, CEP57, DCUN1D4, ZMYM5, TMEM168, PDE6C,
CTC-559E9.6, CCT6A3P, DSG2, TRMT10B, GOLGA8N, LRRC39, GATAD1, DENND11, PROX2, PDCD6IP, ATG2B, SENP7, ATF2, KLHDC10, HP1BP3, DYNC1LI2, GOLGA8S, USPL1, RP11-278C7.1, POLI, FPGT, ZNF671, REV1, ZNF117, HARS2,
YTHDC2, ALG10B, ELAPOR2, CASD1, CEP44, RMND5A, OGT, ZBTB40, CCDC50, NPHP3, ZNF615, EFCAB14, ADAT2, NR2C2, ARHGAP19, ZNF501, SCN11A, ZNF682, RP11-454L9.2, ZNF230, LUC7L2, ZNF680, MYSM1, ZNF181, TRMT13,
PRPF3, GOLGA6L5P, KLHL24, ZNF10, RP11-762H8.2, AGTPBP1, TIA1, ASPA, THOC1, GPRASP1, CARF, CCDC39, RELCH, KANSL1L, RNF146, ZNF197, COL25A1, SPIN3, ODR4, RBM5, N4BP2L2, ZBTB14, CGGBP1, MASP2, ZNF274,
LAMA3, DDX42, ZNF83, RBM26, IMPG1, ZFP14, CILK1, TLCD4-RWDD3, NKTR, ZNF266, TTC33, ADGRF5, CTC-493P15.2, PPWD1, MAGOH2P, CCDC14, NAA16, BNIP2, MAPK8, CBR4, FPGT-TNNI3K, EZH1, RBAK, TSSK4, PPP4R1L,
RP11-488L18.4, ESYT2, DZIP3, RAB33B, CEP95, FAM20B, DDR2, SMAD4, SMAD5, TP53INP1, PLEKHH2, PKN2, ZBTB44, SETDB1, PCYT1A, CEP126, ZNF33B, PECAM1, BTN2A3P, EPB41L2, SS18L1, TTC17, ATE1, ERMARD, SKAP2,
SERINC3, CYP2R1, ARHGAP21, ZBTB1, VEZT, PTPN11, WSB1, PNISR, CRBN, WDR11, PHF10, FBXW7, SRSF11, TAPT1, ATF7IP2, SP1, USP47, LIMA1, FAM217B, WDR48, NEK9, CEP68, TDRP, UBR3, TMC7,
PRP4K, ATOSA, PAXBP1, SH3D19, DDHD2, ZMYM1, ZMYND11, RIPK1, PAFAH1B1, SCAF11, AC069282.6, ZNF875, GPBP1L1, FYRD1, ZNF770, COBLL1, ZNF326, AC073850.6, ARPP19, INTS2, PRPS1P2, FRA10AC1, FBXO38, HBP1, CEP162,
LAMA4, BTBD8, DCAF17, C6orf141, GABPA, MIS18BP1, YTHDC1, UPF3B, ZNF577, U2SURP, TBL1XR1, ZNF626, ZNF799, SERINC1, CFAP70, TEAD1, ZNF507, SYNJ2BP, KLF8, CCDC186, ANAPC4, FOXN2, JADE3, ANO6, CD2AP
